ageatonset
Homo sapiens, Harmonizome dataset GeneRIF Biological Term Annotations

The age at which some process, or disease started in a human individual. (Experimental Factor Ontology, EFO_0004847)

Set type: biological term
Association: gene-biological term associations from literature-supported statements describing functions of genes
Measurement: association by literature curation

Genes (18):
BDNF, PICALM, DRD3, LRRK2, IFT74, HAP1, KALRN, GSTO1, UCHL1, GSTO2, NRG1, CALHM1, GRN, PSEN2, HTRA1, C9orf72, IL10, MIR137
